# immunoglobulin heavy chain V-D-J recombination

Organism: Bos taurus
Source: Gene Ontology annotations
Aspect: biological process
Evidence codes: IEA electronic annotation

The process in which immunoglobulin heavy chain V, D, and J gene segments are recombined within a single locus utilizing the conserved heptamer and nonomer recombination signal sequences (RSS).

Genes annotated directly (3):
- SMC2 (structural maintenance of chromosomes 2): involved in, IEA
- SMC4 (structural maintenance of chromosomes 4): involved in, IEA
- YY1 (YY1 transcription factor): involved in, IEA

Identifier: GO:0071707
Synonyms: immunoglobulin V-D-J joining
Parent terms: is a immunoglobulin V(D)J recombination
